Organism: Homo sapiens
Source: Enrichr library Rare Diseases AutoRIF ARCHS4 Predictions
Set type: genes associated with a disease
Resource: https://amp.pharm.mssm.edu/geneshot/

Genes (200):
ZNF793, CKS2, ARL3, FEZF2, TERF1, SDK2, VANGL2, CMB9-22P13.1, CDON, GTF2IP1, HSPE1, SEMA6A, PCDHB1, MTF2, EIF4E, TMEM97, ZNF532, FAM124A, IGF2BP1, KRT18P34, KLHL23, CTD-2521M24.4, SALL4, BEX3, RPL15,
RCOR2, SPC25, SALL2, RNFT2, TMEM98, CCDC160, ZNF423, ZNF826P, ZBTB8A, DNAH14, AC019109.1, IMMP1L, SNRPF, C17orf75, ZNF536, ARID2, TLCD2, RAD52, HMGN3, MIR1915HG, RPAIN, SKIL, BMPR1B, NANOG, WNK3,
ZNF618, TRA2A, TMTC3, GJC1, TCTN2, ZFP42, PRTG, CHD7, SOX2, CFAP92, RP5-994D16.11, PLEKHA5, CH17-39B16.5, CPT1C, BPHL, DIPK2A, IGDCC3, IFT22, ZNF738, ZIC5, MEST, BTBD7P1, ZNF814, TCF7L1, KNOP1,
ZNF43, COL4A6, HELLS, SLIT2, CFDP1, EFS, CDH2, ZNF891, TSPAN6, RP11-229P13.2, ANP32E, CBX5, DNMT3A, NHSL1, PRDX2, SANBR, UBXN2A, CENPV, NOS1, TMSB15A, SNRPD1, TMEM258, MEX3A, PAFAH1B2, SKIDA1,
MARVELD2, CA5A, EFNA5, ZNF93, PIMREG, MFAP2, LRRN1, ALDH7A1, OPRD1, TET1, CTC-487M23.8, TRIM24, COL9A1, LYRM4, CENPK, NR6A1, CECR2, SUMO2, TRIM69, BEND3, HAUS1, RP11-24B13.2, SLC39A10, LIX1, TCEAL9,
LMX1A, ZNF626, FLRT3, FZD3, SPATA17, FKBP3, CMC2, FAM149A, ZNF521, IFT81, ZNF286A, ZNF121, ZFHX4, SMO, ZBTB8B, EXOSC8, CCDC150, RPL21, CTC-359D24.3, CA14, ZNF462, HMGB3, UBE3D, SUMO1, DNAL1,
PARD6B, MYH10, SINHCAF, PAAF1, OTX2, TOX3, ADNP, PTBP2, MDK, SP8, LSM12, MID1, HNRNPA1, CCNB1IP1, FAM161A, SARNP, RND2, DYNLT2B, AS3MT, CSRP2, TMEM68, OTX1, AGO1, IL17RD, ZNF286B,
COL2A1, SRP14, TRIM45, SCUBE1, FOXG1, GULP1, PSIP1, TBC1D13, IGDCC4, ENAH, SRGAP3, ZNF714, AASS, ZNF850, CRIPTO3, NINL, PLEKHG4B, NASP, ACVR2B, USP44, SEM1, FIGN, RO60, MRPL42, TRIM59

Gene set: Pseudotrisomy 13 syndrome
